Transcription factor: E2F7 (E2F transcription factor 7)
Species: Homo sapiens
Database: ChEA3, Enrichr query co-occurrence library
Content: the 300 genes that most often appear with the factor in gene lists submitted for enrichment analysis

Co-occurring genes (298):
AURKB, RRM2, TOP2A, MKI67, CDK1, CCNA2, DTL, BIRC5, CENPF, CEP55, ANLN, KIF2C, PRC1, KIF11, ASPM, MELK, PBK, DLGAP5, BUB1, CDC6, NUF2, TPX2, UHRF1, CDCA8, EXO1,
KIF23, CENPE, TTK, CKAP2L, E2F8, KIF14, NUSAP1, MCM10, NCAPG, CCNB1, HMMR, FOXM1, UBE2C, CDC20, CDCA2, NDC80, KIF20A, PLK1, CCNB2, NEK2, CDCA5, KIF4A, SHCBP1, KNL1, KIF15,
BUB1B, ECT2, TK1, CLSPN, ASF1B, MYBL2, CDKN3, DEPDC1, LMNB1, NCAPH, RAD51AP1, LRIG1, TRIP13, AURKA, RACGAP1, MAD2L1, MCM7, SPC25, STIL, SGO1, CDC45, DEPDC1B, KIF18B, ESPL1, ESCO2,
CDCA3, SPAG5, GTSE1, PIMREG, HELLS, SACK1D, PLK4, CENPA, KNTC1, RAD51, TYMS, UBE2T, NEIL3, POLK, SKA1, CCNE2, BRCA1, SKA3, ARHGAP11A, ATAD2, HJURP, CENPI, NCAPG2, GINS2, FANCI,
MCM4, PRR11, MCM3, MCM5, FANCA, EZH2, IQGAP3, KIFC1, CDCA7, HMGB2, SPC24, MCM6, CCNF, FBXO5, CKS2, KIF20B, CHEK1, GINS1, MRPL36, CDC25C, TACC3, KIF18A, TROAP, CDT1, RAD54L,
TICRR, CDC25A, CENPK, ERCC6L, CHAF1B, CIT, OIP5, BHLHE40, CKAP2, BLM, WDHD1, ZWINT, KPNA2, FEN1, CENPU, SLC25A15, CENPN, SMC2, TIMELESS, NCAPD2, FIGNL1, SGO2, PTTG1, CENPM, FANCD2,
DIAPH3, DSCC1, E2F2, SMC4, CDC7, POLE2, PKMYT1, E2F1, H2AX, SPDL1, GMNN, CCNE1, CENPW, RRM1, TCF19, EGR1, CHAF1A, PCNA, STMN1, BRCA2, PARPBP, PCLAF, CKS1B, PXDN, ORC6,
CCND1, HASPIN, MTFR2, CENPH, PRIM1, MYBL1, ZWILCH, DNA2, KIF22, PSAT1, DDIAS, KNSTRN, TMPO, NCOA3, INCENP, DBF4, HOOK2, RFC4, POLE, DUSP6, MYC, BARD1, PSRC1, CDK6, CHEK2,
RFC3, HMGA2, LRP8, ATAD5, GAS2L3, MASTL, WEE1, DUSP5, WDR76, MND1, MYB, DNMT1, PIF1, SLC7A5, SKP2, PMAIP1, SLC7A11, ATF3, MIS18BP1, MTHFD2, MMS22L, CDKN1A, EME1, FOS, FOSL1,
DHFR, CXCL10, PHLDA1, CTPS1, PHF19, DDIT4, CDCA4, RECQL4, GDF15, SERPINE1, CELSR1, FAM111B, POLA1, SAPCD2, XRCC2, TUBB2A, RBL1, SERPINB8, GPSM2, THBS1, POC1A, POLR1B, CDCA7L, POLA2, WDR62,
RAD54B, RFC5, SLC25A21, DSN1, EPHA2, PLAUR, TRIM59, RTKN2, CHTF18, HMGA1, HMGB3, LMNB2, CCN1, JUN, NETO2, MCM8, ITGA2, FN1, CDKN2C, TIPIN, PLK2, SLC20A1, DPYSL2, FABP5P1, RMI2,
H2AZ1, BTG2, NDC1, DDR2, POPDC1, TUBB6, ZNF367, RNASEH2A, SGK1, VRK1, GEN1, TFRC, TRAIP, AUNIP, EMP1, LRR1, CIP2A, CDC25B, NSD2, CDK2, ADM, DLEC1, MTHFD1L
